Organism: Xenopus tropicalis
Source: Alliance of Genome Resources disease annotations
Evidence codes: IEA electronic annotation

Associated genes (1):
- cd19 (CD19 molecule): implicated via orthology, IEA based on CD19 (Hsa)

Disease: common variable immunodeficiency 3
A common variable immunodeficiency that has material basis in homozygous or compound heterozygous mutation in the CD19 gene on chromosome 16p11.2.
Identifier: DOID:0081146
Synonyms: ANTIBODY DEFICIENCY DUE TO CD19 DEFECT; CD19-RELATED CONDITION; CVID3
Parent terms: is a autosomal recessive disease; is a common variable immunodeficiency
